# fkh-4 (Forkhead box protein fkh-4)

Organism: Caenorhabditis elegans
Source: TFLink, small- and large-scale evidence

Targets (161):
larp-1, lig-4, mrck-1, dhs-1, cpt-2, cdc-6, sas-4, sec-61.G, cnk-1, lron-10, rps-28, gfm-1, cav-2, dhhc-4, ldp-1, hsp-60, ska-1, hcp-6, col-71, rps-12, smc-3, ttr-10, mff-2, emb-1, ptp-1,
efl-1, ufd-3, clu-1, cee-1, smu-2, algn-14, nasp-2, prp-19, hex-3, cdc-73, mib-1, ifet-1, srgp-1, pinn-1, wdr-12, rpb-11, exos-9, lin-54, dnsn-1, hpr-9, rpl-35, drr-2, mesp-1, icd-2, puf-9,
ssup-72, cpn-3, pfd-4, dip-2, cyn-10, cyn-4, ska-3, acin-1, eas-1, cct-1, wrm-1, rbd-1, hsp-90, bag-1, rpl-15, fbxa-90, set-16, bmy-1, rps-24, ahsa-1, tag-72, hda-11, exoc-7, set-2, thoc-5,
rom-4, mrps-35, dld-1, acdh-13, pole-1, ppm-1.G, pph-4.1, rpl-37A, calu-2, gly-9, pqn-51, his-1, rps-26, gna-1, tag-124, fust-1, gly-5, rict-1, copz-1, lin-9, rsa-2, mppb-1, wip-1, elo-1, mog-4,
scc-2, ced-5, gpap-1, unc-9, ncs-3, pabp-2, mrt-2, mog-3, pfd-5, npp-13, rpl-7A, clik-3, tufm-2, ddp-1, rpl-18A, spcs-3, dpm-3, fbxb-85, eif-3.B, hot-5, cept-2, akap-17A, wve-1, mig-5, sup-35,
rsl-24D1, ari-1.4, ttc-7, ints-4, rbbp-5, supr-1, let-630, cct-8, cest-5.1, cyc-2.1, sco-1, mrpl-18, lmtr-3, dnj-28, dagl-2, spd-1, pptr-2, tpp-2, tmem-107, frm-2, coa-3, rpl-12, dnj-9, sws-1, set-21,
rps-3A, fbxb-58, ekl-6, rps-23, cdc-48.1, atp-5, rpl-3, plrg-1, mtcu-2, rpa-2, taf-12
